microRNA set: MAP kinase activity
Species: Mus musculus
Database: miEAA, miRPathDB GO Molecular function mature

microRNAs (2):
mmu-miR-3112-5p mmu-miR-33-5p
